Organism: Homo sapiens
Source: Human Phenotype Ontology gene annotations

Genes with this phenotype in their diseases (2):
- IL12RB1 (interleukin 12 receptor subunit beta 1): Mendelian susceptibility to mycobacterial diseases due to complete IL12RB1 deficiency (ORPHA:319552, very rare)
- IRF1 (interferon regulatory factor 1): immunodeficiency 117 (OMIM:620668, 1/2)

Further genes annotated to more specific terms (1):
STAT1

Phenotype: Unusual Histoplasma capsulatum infection
An increased susceptibility to Histoplasma capsulatum infections as manifested by a recurrent or severe/invasive infection with Histoplasma capsulatum, or occurring in an unusual anatomical location.
Identifier: HP:0032256
Synonyms: Histoplasmosis; Unusual histoplasmosis; Unusual progressive disseminated histoplasmosis; Unusual susceptibility to Histoplasma capsulatum
Parent terms: is a Opportunistic fungal infection
Child terms with annotated genes: Severe Histoplasma capsulatum infection (1)
